# hsa-miR-1303

Organism: Homo sapiens
Source: Harmonizome dataset TargetScan Predicted Conserved microRNA Targets
Set type: microRNA
Association: target gene-microRNA associations predicted using conserved miRNA seed sequences
Measurement: association by computational motif search

microRNA 1303. microRNAs (miRNAs) are short (20-24 nt) non-coding RNAs that are involved in post-transcriptional regulation of gene expression in multicellular organisms by affecting both the stability and translation of mRNAs. miRNAs are transcribed by RNA polymerase II as part of capped and polyadenylated primary transcripts (pri-miRNAs) that can be either protein-coding or non-coding. The primary transcript is cleaved by the Drosha ribonuclease III enzyme to produce an approximately 70-nt stem-loop precursor miRNA (pre-miRNA), which is further cleaved by the cytoplasmic Dicer ribonuclease to generate the mature miRNA and antisense miRNA star (miRNA*) products. The mature miRNA is incorporated into a RNA-induced silencing complex (RISC), which recognizes target mRNAs through imperfect base pairing with the miRNA and most commonly results in translational inhibition or destabilization of the target mRNA. The RefSeq represents the predicted microRNA stem-loop. [provided by RefSeq, Sep 2009] (NCBI Entrez Gene Database, 100302284)

Genes (257):
AGMO, MYLK, DOP1B, PRRC2C, ACTL6A, ZNF644, NOS3, RIC8B, CAPN7, STRBP, NOVA1, TASOR, CH25H, SGCB, ANKLE2, VWC2, TENM2, SLC71A1, CCDC148, TMEM108, AGBL2, TG, CA2, PDIA3, PUM1,
AQR, SAMD12, TRIM33, SCRN1, SORCS1, ARHGAP23, MRPL50, SON, DSG1, THSD7A, IFNK, INSYN2A, CNTNAP2, EOMES, SLC35E3, POU4F2, SETD7, ATRX, MANSC1, ADAT1, TMEM151B, SIDT1, PI15, ASF1A, CLDN18,
HPCAL4, PML, LPL, LSM12, PNRC1, RNF152, KHDRBS2, CNPY1, GALNT10, POLR2F, FUNDC2, FSD1L, SCYL3, KCNMA1, FOXO3, SLC32A1, CAMLG, SHISA6, GAD2, PTCH1, CEP97, HSD17B11, RNF122, RSBN1, DLX6,
ATP5MC1, STAG2, SNAP23, TRAF3, SLC22A23, STXBP5L, ASAP3, PHB1, NFYB, SKIDA1, PATZ1, YTHDF2, SEM1, LANCL1, LYVE1, PLCB4, ZNF704, PIP5K1C, PCDH9, SHTN1, BUB3, RALGPS1, ENPP2, KHDRBS1, PBX1,
KCMF1, TET1, ENOX2, FGD4, ZC3H4, LARP4, GIGYF1, CDH24, TRIQK, CSRNP3, CALM1, SALL1, PPP2R5E, DACT3, ZYG11B, AZI2, FCRL4, C9orf40, COL4A4, LRRTM4, FRS2, TMC7, LRRC8B, MYO5A, ZFHX4,
LIPH, ADIPOQ, RUFY4, SLC35F5, UBE2S, ARHGAP20, INTS6, SERINC2, GRIP2, PSEN1, MYT1L, SPRY3, TMED7-TICAM2, BCL11A, ANKRD52, TICAM2, ST8SIA4, PPP3CA, SYNGR1, RBM17, PRKAG1, FBXO45, MED23, ETNK1, FBXO34,
ADAMTSL1, SNX18, SNX27, COXFA4, RBFOX2, IPPK, TEAD1, PPM1E, GP5, POLH, FAM131A, MCFD2, ADAMTS19, PTGFRN, NR2C2, DPYSL2, TENT4B, NEGR1, CEP20, TMOD3, DELE1, ZC3H6, DCUN1D3, ARL4A, FCGR1A,
PALM2AKAP2, PTPRJ, CDKN1B, C18orf54, YWHAZ, NCOR1, BTBD9, EPHA7, ZBTB20, RASAL2, RAB3B, TCEANC2, RUNX2, TET2, PROSER2, PGRMC1, YPEL2, KAT6A, ARHGAP26, SIRT2, SPAG9, ZBTB6, PXMP4, RPS6KA6, STK4,
HMGCR, OPCML, CUX2, CYB561D1, ZIC1, CREBZF, TNRC6C, HMGN2, FAM8A1, CHD7, CUX1, NFIA, ANKH, CYBB, CCDC6, SHANK2, CTDSPL2, SLC7A14, AAK1, FZD3, NFIB, RECQL5, SOCS7, PAG1, LSAMP,
CHIC1, ARFGEF3, ABHD2, BSN, RTL6, RRP15, SOX6, GNA13, USP46, DNM3, FBXL18, ETV1, CXADR, BBX, ACVR2B, SGPL1, CREBRF, ARHGAP31, TNRC6B, HIF1AN, MBNL3, ADCY1, ST8SIA2, LGALS8, DNAL1,
MMGT1, NR3C1, HTR2C, TANC2, LIF, CALN1, CLSPN

Link: http://www.targetscan.org/cgi-bin/targetscan/vert_70/targetscan.cgi?mirg=hsa-miR-1303
